Disease: mitochondrial complex IV deficiency nuclear type 17
Species: Drosophila melanogaster
Database: Alliance of Genome Resources disease annotations
Description: A COX deficiency, benign infantile mitochondrial myopathy that has material basis in homozygous or compound heterozygous mutation in the COA8 gene on chromosome 14q32.33.
Identifier: DOID:0070502
Synonyms: COA8-RELATED CONDITION; MC4DN17
Parent terms: is a autosomal recessive disease; is a COX deficiency, benign infantile mitochondrial myopathy
Evidence codes: IEA electronic annotation

Associated genes (1):
- Coa8 (Cytochrome c oxidase assembly factor 8): implicated, CEC (P{KK108512}unspecified) PMID:31555154; CEC (P{KK108512}unspecified) PMID:35663391 | implicated via orthology, IEA based on COA8 (Hsa)
